Organism: Gallus gallus
Source: Gene Ontology annotations
Aspect: biological process
Evidence codes: IBA biological aspect of ancestor

Genes annotated directly (2):
- RPS12 (ribosomal protein S12): involved in, IBA
- CDKAL1 (CDK5 regulatory subunit associated protein 1 like 1): involved in, IBA

GO term: maintenance of translational fidelity
Suppression of the occurrence of translational errors, such as codon-anticodon mis-paring, during the process of translation of a protein using an mRNA template.
Identifier: GO:1990145
Parent terms: is a macromolecule biosynthetic process; part of translation
